CD4 T cell, Peripheral blood, Non-small Cell Lung Cancer
Homo sapiens, CellMarker 2.0

Papers: Determining cell type abundance and expression from bulk tissues with digital cytometry. Nature biotechnology 2019 (PMID 31061481)
Tissue: Peripheral blood
Condition: Non-small Cell Lung Cancer

Marker genes (2):
- CD3E (CD3 epsilon subunit of T-cell receptor complex): experiment (PMID 31061481)
- CD4 (CD4 molecule): experiment (PMID 31061481)
